nuclear import signal receptor activity
Gallus gallus, Gene Ontology annotations

Combining with a nuclear import signal (NIS) on a cargo to be transported, to mediate transport of the cargo through the nuclear pore, from the cytoplasm to the nuclear lumen. The cargo can be either a RNA or a protein.

Identifier: GO:0061608
Parent terms: is a nucleocytoplasmic carrier activity
Aspect: molecular function
Evidence codes: IBA biological aspect of ancestor; IEA electronic annotation

Genes annotated directly (5):
- IPO9 (importin 9): enables, IBA; IEA
- HIKESHI (Hikeshi, heat shock protein nuclear import factor): enables, IBA; IEA
- SNUPN (snurportin 1): enables, IEA
- IPO5 (importin 5): enables, IBA; IEA
- KPNA5 (karyopherin subunit alpha 5): enables, IEA

Genes annotated directly: enables, IEA; IBA (6):
KPNA2, KPNA4, KPNA3, KPNA6, KPNA7, KPNA1

Genes annotated directly: enables, IBA (7):
TNPO3 IPO4 IPO7 IPO13 NUTF2 IPO8 IPO11
